Gene list: DNAJC11
Species: Homo sapiens
Database: Enrichr library BioPlex 2017
Set type: proteins that physically interact with the named protein or belong to its complex
Resource: http://bioplex.hms.harvard.edu/

Genes (12):
ARMC1, FAM174A, MCOLN3, PDE6D, RIC3, RNF214, SUOX, TAX1BP1, TRABD, WDR73, YTHDF1, ZNHIT2
